Relations of Homo sapiens FRY in MSigDB transcription factor motif sets, through Pathway Commons

FRY has its expression controlled by FOXD1; FOXF2; FOXO1; FOXO3; FOXO4; IRF8; LEF1; NFIL3; NR3C1; SMAD3; STAT5A; TEF; ZEB1.